PLA2G5 (Homo sapiens): relations recorded in MSigDB transcription factor motif sets

PLA2G5 has its expression controlled by ESR1; PITX2; RORA.